Organism: Mus musculus
Source: DoRothEA, low-confidence levels D and E
Confidence scale: A (highest, curated) to E (lowest, predicted from motifs or co-expression)

Confidence E, negative mode of regulation (116):
Akirin1 Anxa7 Arc Arf6 Arrdc4 Atxn1l B3gnt5 Bag3 Bcl3 Bcor Bhlhe40 Bivm Btg2 Btg3 Bzw1 Ccdc47 Ccl2 Champ1 Chmp1b Chsy1 Csgalnact2 Csnk1a1 Csrnp1 D1Pas1 Ddx18
Ddx21 Ddx3x Dnttip2 Egfr Egr1 Eid2 Eif1 Eif4h Emp1 Ercc5 Etf1 Ets2 Etv3 Fam43a Fgfr1 Filip1l Fosb Fosl1 Fosl2 Foxp3 G3bp2 Gdpd3 Gng10 Hif1a Hnrnpa0
Hnrnph2 Icam1 Ier2 Il6 Irf1 Irf2bpl Itpripl2 Junb Kctd10 Kctd20 Klf11 Klf9 Klhl15 Lonrf3 Maff Mapk1ip1 Mapk1ip1l Mat2a Mcmbp Midn Myc Naf1 Noct P2ry2 Pcyt2
Piga Pim1 Ppp1r15b Ppp1r8 Ptp4a1 Rbm12 Rel Rev3l Rgs16 Rhob Rhou Rnf139 Sbds Sertad1 Sertad3 Slc19a2 Slc22a4 Slc25a25 Slc25a44 Snai1 Socs3 Sox7 Spty2d1 Stmn1 Tcp1
Tes Tfrc Tgfb1 Thbd Thbs1 Tiprl Tmem70 Trib1 Txnrd1 Ube2j1 Vapa Yrdc Ywhag Zbtb21 Zc3h12a Zfp689

Confidence E, positive mode of regulation (4):
Cdkn1a, Itgad, Ptgs1, Serpine1

Transcription factor: Klf10 (Kruppel-like transcription factor 10)
